# acyl-CoA biosynthetic process

Organism: Macaca mulatta
Source: Gene Ontology annotations
Aspect: biological process
Evidence codes: IEA electronic annotation

The chemical reactions and pathways resulting in the formation of acyl-CoA, any derivative of coenzyme A in which the sulfhydryl group is in thiolester linkage with an acyl group.

Genes annotated directly (1):
- ACLY (ATP citrate lyase): involved in, IEA

Further genes annotated to more specific terms (30):
- ELOVL7 (ELOVL fatty acid elongase 7)
- PPCS (phosphopantothenoylcysteine synthetase)
- ACSL4 (acyl-CoA synthetase long chain family member 4)
- ACSL3 (acyl-CoA synthetase long chain family member 3)
- ELOVL1 (ELOVL fatty acid elongase 1)
- PDHB (pyruvate dehydrogenase E1 subunit beta)
- ELOVL6 (ELOVL fatty acid elongase 6)
- ELOVL5 (ELOVL fatty acid elongase 5)
- DIP2A (disco interacting protein 2 homolog A)
- ACSS1 (acyl-CoA synthetase short chain family member 1)
- PDHX (pyruvate dehydrogenase complex component X)
- DLAT (dihydrolipoamide S-acetyltransferase)
- ACACB (acetyl-CoA carboxylase beta)
- PDHA2 (pyruvate dehydrogenase E1 subunit alpha 2)
- ACACA (acetyl-CoA carboxylase alpha)
- MED8 (mediator complex subunit 8)
- ACSS2 (acyl-CoA synthetase short chain family member 2)
- ACSL1 (acyl-CoA synthetase long chain family member 1)
- ELOVL3 (ELOVL fatty acid elongase 3)
- ACSL6 (acyl-CoA synthetase long chain family member 6)
- DLD (dihydrolipoamide dehydrogenase)
- MMUT (methylmalonyl-CoA mutase)
- PCCA (propionyl-CoA carboxylase subunit alpha)
- PDHA1 (pyruvate dehydrogenase E1 subunit alpha 1)
- DLST (dihydrolipoamide S-succinyltransferase)
- ACSL5 (acyl-CoA synthetase long chain family member 5)
- ELOVL4 (ELOVL fatty acid elongase 4)
- GCDH (glutaryl-CoA dehydrogenase)
- OGDH (oxoglutarate dehydrogenase)
- F7CRT4

Identifier: GO:0071616
Synonyms: acyl-CoA anabolism; acyl-CoA biosynthesis; acyl-CoA formation; acyl-CoA synthesis
Parent terms: is a acyl-CoA metabolic process; is a sulfur compound biosynthetic process; is a purine-containing compound biosynthetic process; is a nucleoside phosphate biosynthetic process
Child terms with annotated genes: acetyl-CoA biosynthetic process (12); fatty-acyl-CoA biosynthetic process (13); succinyl-CoA biosynthetic process (5); malonyl-CoA biosynthetic process (3)
